EWS502
Homo sapiens, Harmonizome dataset CCLE Cell Line Gene CNV Profiles

cell line derived from bone (Cancer Cell Line Encyclopedia)

Set type: cell line
Association: gene-cell line associations by copy number variation of gene across cell lines
Measurement: copy number variation by microarray

High copy number (20):
- HDAC4 (histone deacetylase 4)
- ADGRL3 (adhesion G protein-coupled receptor L3)
- MBP (myelin basic protein)
- CNTN6 (contactin 6)
- TMEM132D (transmembrane protein 132D)
- PTPRG (protein tyrosine phosphatase receptor type G)
- TMEM178B (transmembrane protein 178B)
- LOC642366
- ISL1 (ISL LIM homeobox 1)
- NBPF9 (NBPF member 9)
- COL9A2 (collagen type IX alpha 2 chain)
- SLC35F1 (solute carrier family 35 member F1)
- OR1N1 (olfactory receptor family 1 subfamily N member 1)
- OR1N2 (olfactory receptor family 1 subfamily N member 2)
- OR1L8 (olfactory receptor family 1 subfamily L member 8)
- OR1J1 (olfactory receptor family 1 subfamily J member 1)
- OR1J2 (olfactory receptor family 1 subfamily J member 2)
- OR1J4 (olfactory receptor family 1 subfamily J member 4)
- RBL2 (RB transcriptional corepressor like 2)
- PARP8 (poly(ADP-ribose) polymerase family member 8)

Low copy number (357):
CYTH1, GALNTL6, WASHC2A, TCAF2, LOC729737, LIPN, CFAP36, LIPF, LIPJ, LIPM, MIR3682, PPP4R3B, MIR217, MIR216A, MIR216B, PNPT1, SOX14, CLDN18, GPR75, PRORSD1P, DBR1, A4GNT, GRID2, RASA2, GRK7,
RNF7, RPL23AP32, RPS27A, CLHC1, ERLEC1, ASB3, PRR23B, FOXL2, FOXL2NB, PRR23A, CCDC88A, EFEMP1, MRAS, ESYT3, PISRT1, TRIM42, BPESC1, RNLS, ATP1B3, PXYLP1, XRN1, ATR, MTIF2, CHAC2, GPR75-ASB3,
ARMC8, NME9, MRPS22, COPB2, RBP1, RBP2, PIK3CB, PRR23C, CEP70, PSME4, FAM86HP, LOC100507389, PAQR9, SPSB4, SLC25A36, TRPC1, LOC100289361, GK5, CHST2, NMNAT3, FAIM, SLC9A9-AS1, FANCL, POU6F2, DIPK2A,
PLS1, IL20RB, WDR87, LOC644554, LOC375196, TMEM178A, ZNF781, ZNF607, ZFP30, ZNF571-AS1, ZNF540, ZNF571, ZNF573, ZNF569, CYP1B1, U2SURP, CCDC85A, C3orf36, TBCB, COX7A1, ZNF565, ZNF146, RTN4, AGTR1, SRPRB,
VRK2, MSL2, MIR548AQ, HNRNPLL, IFNL2, IFNL1, THUMPD2, CDKL4, ZNF570, ZNF793, ZNF527, ACP7, DPF1, RUVBL1, ACKR4, NPHP3, UBA5, SLC35G2, NCK1, LOC728819, RYK, CAPNS1, SPRED3, RASGRP4, GGN,
TSLIG3C, PSMD8, COX7A2L, PLSCR2, CDV3, BFSP2, PLSCR4, LIPK, TF, PPP1R14A, SPINT2, PLSCR5, AMOTL2, MIR4788, ANAPC13, KY, CEP63, ZIC1, ZIC4, RAB7A, LOC653712, ACAD9, MORN2, DHX57, NCCRP1,
SYCN, GEMIN6, PPP2R3A, LRFN1, GMFG, ZNF875, HAAO, OXER1, MTA3, SRSF7, IFNL3, LOC284412, SEC61A1, RPN1, LINC01565, DYNC2LI1, LHCGR, STON1, FOXN2, CAPN12, MRPS12, SARS2, FBXO17, SLC3A1, IDO2,
FBXO27, PPM1B, LGALS7B, KCNG3, LOC388942, KCNK6, C19orf33, CATSPERG, YIF1B, LINC02898, PKDCC, LOC644189, ZNF546, PSMC4, PPP1R21, MCM2, TPRA1, ZNF780A, DYRK1B, ZNF780B, CDC42EP3, DNAJB8, GATA2, DNAJB8-AS1, LOC90246,
SIX3, LINC01121, DNAJC13, SIX2, ZFP36, MIR4530, PAF1, MED29, PAK4, ARHGEF33, SAMD4B, ASTE1, SERTAD1, SERTAD3, MIR641, LEUTX, ABTB1, ABCG5, TIMM50, PLEKHG2, SUPT5H, DLL3, RPS16, CFAP92, LGALS14,
PCOLCE2, TFDP2, PLOD2, ACP3, CLC, NFKBIB, CCER2, ECH1, SIRT2, HNRNPL, RINL, SLCO2A1, PREPL, LGALS4, LINC01126, ZFP36L2, EIF3K, PODXL2, KBTBD12, TRH, FBL, TMCC1-DT, ATL2, ZBTB38, HIPK4,
PRX, PLD3, GP9, PIK3R4, MIR5704, LRPPRC, LOC100129935, EID2, LGALS17A, EID2B, LGALS16, SELENOV, LGALS13, COL6A4P2, ZNF850, TOPBP1, CCNP, TTC9B, TMEM247, CALM2, LINC01118, CRIPT, ATP6V1E2, RHOQ, PIGF,
MCFD2, NPHP3-AS1, ZNF383, ACTN4, LGALS7, MAP4K1, PLSCR1, CNBP, NUP210P1, TXNRD3, MIR548AD, HMCES, COPG1, RAB43, ISY1, ISY1-RAB43, H1-8, RHO, SOS1, LOC728730, DHFR2, C19orf47, SNORA58, BLVRB, COL6A6,
EFCC1, ZNF567, ABCG8, ZNF790, PLEKHH2, AKT2, MAP3K10, STPG4, LINC01119, SHKBP1, MSH6, FBXO11, LOC728752, ZNF566, ZNF529, ZNF382, ZNF260, ZFP82, SPTBN1, KLF15, C3orf22, CHST13, SNORA7B, MBD4, H1-10-AS1,
H1-10, TMCC1, IFT122, MUC13, NSUN3, STX19, NUDT16, MRPL3, ATP2C1, LOC339874, NUDT16L2P, ZNF790-AS1, DZIP1L, EPCAM, MIR559, SOCS5, ZNF585B, ZNF585A, RYR1, ZNF420, PLXNA1, UROC1, ZXDC, CFAP100, ALDH1L1-AS1,
LTBP4, PLXND1, GALM, MAP4K3, MIR548I1, SNX4, ZNF345
